Organism: Homo sapiens
Source: GenCC gene-disease validity submissions

Genes (1):
- C18orf32 (chromosome 18 open reading frame 32): limited (autosomal recessive, Ambry Genetics); limited (unknown, Labcorp Genetics (formerly Invitae)) PMID:35107634

Disease: glycosylphosphatidylinositol biosynthesis defect 25
Identifier: MONDO:0859271
